Disease: Hemiplegia
Species: Homo sapiens
Database: DisGeNET, all sources
UMLS: C0018991
Class: Sign or Symptom

Score 0.3 or more (1):
CGA

Score 0.1 to 0.3 (32):
- CACNA1A (calcium voltage-gated channel subunit alpha1 A)
- ATP1A2 (ATPase Na+/K+ transporting subunit alpha 2)
- SLC1A3 (solute carrier family 1 member 3)
- ATP1A3 (ATPase Na+/K+ transporting subunit alpha 3)
- SCN1A (sodium voltage-gated channel alpha subunit 1)
- C1QA (complement C1q A chain)
- C1R (complement C1r)
- COL4A1 (collagen type IV alpha 1 chain)
- COL4A2 (collagen type IV alpha 2 chain)
- CTLA4 (cytotoxic T-lymphocyte associated protein 4)
- FGFR1 (fibroblast growth factor receptor 1)
- GCDH (glutaryl-CoA dehydrogenase)
- GNAQ (G protein subunit alpha q)
- HLA-DPA1 (major histocompatibility complex, class II, DP alpha 1)
- HLA-DPB1 (major histocompatibility complex, class II, DP beta 1)
- IRAK1 (interleukin 1 receptor associated kinase 1)
- KRAS (KRas proto-oncogene, GTPase)
- NOTCH3 (notch receptor 3)
- PAH (phenylalanine hydroxylase)
- POLA1 (DNA polymerase alpha 1, catalytic subunit)
- PRF1 (perforin 1)
- PRTN3 (proteinase 3)
- SPP1 (secreted phosphoprotein 1)
- STAT4 (signal transducer and activator of transcription 4)
- SUOX (sulfite oxidase)
- PTPN22 (protein tyrosine phosphatase non-receptor type 22)
- ADA2 (adenosine deaminase 2)
- TBC1D24 (TBC1 domain family member 24)
- CTC1 (CST telomere replication complex component 1)
- DOCK8 (dedicator of cytokinesis 8)
- ARX (aristaless related homeobox)
- SNORD118 (small nucleolar RNA, C/D box 118)

Score below 0.1, mostly text-mined (8):
- ALB (albumin)
- F5 (coagulation factor V)
- HNRNPU (heterogeneous nuclear ribonucleoprotein U)
- SLC2A1 (solute carrier family 2 member 1)
- TLR4 (toll like receptor 4)
- TNF (tumor necrosis factor)
- PRSS21 (serine protease 21)
- HOTAIR (HOX transcript antisense RNA)
